Gene set: hsa-miR-4266
Species: Homo sapiens
Database: Harmonizome dataset TargetScan Predicted Conserved microRNA Targets
Link: http://www.targetscan.org/cgi-bin/targetscan/vert_70/targetscan.cgi?mirg=hsa-miR-4266
Set type: microRNA
Association: target gene-microRNA associations predicted using conserved miRNA seed sequences
Measurement: association by computational motif search

Genes (113):
PDK1, KSR1, ZBTB39, MXRA7, TTBK2, METTL8, COL24A1, PLEKHA8, R3HDM1, ACVR1B, IRAG1, MAPT, NEDD4L, BUB3, EIF2S1, MOSMO, SHISA9, PAPPA, LGR4, ASB16, KLF12, SAR1A, VAV3, NRN1, DNAAF9,
ECM1, RIMKLB, CANX, ADPRH, AICDA, CAPN6, TMEM255A, NXT2, MRPL43, FBXW11, TMTC3, DPP8, IPO7, UBE2W, CASR, SGMS2, ANXA4, FAM219A, PTAR1, FBXO21, ITGB8, DOK2, NDUFS4, SCN2B, ZC3H12B,
RIOX2, ZNF644, KRAS, KCNAB2, ZFHX4, GNG2, CACNA1I, CASK, KLHL18, PBX1, TRIOBP, VIPAS39, ZC3H18, LURAP1L, CLYBL, CDK19, DLGAP2, CREBZF, SRSF1, ENTREP3, CLIC4, DMWD, KDM2A, WNT1, ACP2,
EPHA7, FOXJ3, KCMF1, RAB5B, RARG, ADCY2, TENM2, RIMS4, RTKN2, SLC25A53, CCNL2, THTPA, MNT, ZSWIM6, ZC3H11A, ZNF652, LIN54, XYLT1, MYORG, PLXNA1, NOL4L, RLIM, SYT11, KPNA6, TSHZ2,
RTL5, SERBP1, SDK2, RIMKLA, CBL, WASF2, LPP, HIPK2, MTMR3, CUX1, ANTXR2, SLC6A17, LSM8
